tibia diaphysis
Mus musculus, Alliance of Genome Resources curated wild-type expression

Identifier: EMAPA:37770
Parent terms: part of tibia
Aspect: anatomical structure

Genes expressed here (2):
- Htra1 (HtrA serine peptidase 1): (TS28, immunohistochemistry) PMID:14973287
- Dkk1 (dickkopf WNT signaling pathway inhibitor 1): (TS28, RNA in situ) PMID:16730481
